# CCT8

Organism: Homo sapiens
Source: miEAA, miRTarBase mature

microRNAs (4):
hsa-miR-615-3p hsa-miR-16-5p hsa-miR-301a-3p hsa-miR-93-5p
